microRNA set: phosphatidylinositol 3-kinase complex (GO:0005942)
Species: Homo sapiens
Database: miEAA, GO Annotations indirect mature

microRNAs (473):
hsa-miR-4644, hsa-miR-340-5p, hsa-miR-296-3p, hsa-miR-323a-3p, hsa-miR-1304-5p, hsa-miR-4490, hsa-miR-2355-5p, hsa-miR-3622b-3p, hsa-miR-4774-5p, hsa-miR-6499-3p, hsa-miR-6822-5p, hsa-miR-486-5p, hsa-miR-658, hsa-miR-372-3p, hsa-miR-3619-5p, hsa-miR-4709-3p, hsa-miR-5591-3p, hsa-miR-6835-5p, hsa-miR-6736-5p, hsa-miR-590-3p, hsa-miR-4430, hsa-miR-5006-5p, hsa-miR-124-3p, hsa-miR-20b-3p, hsa-miR-663a,
hsa-miR-411-5p, hsa-miR-4795-3p, hsa-miR-5007-5p, hsa-miR-133a-3p, hsa-miR-4795-5p, hsa-miR-6735-5p, hsa-miR-615-3p, hsa-miR-1295b-5p, hsa-miR-543, hsa-miR-1224-5p, hsa-miR-1277-5p, hsa-miR-509-5p, hsa-miR-214-3p, hsa-miR-17-3p, hsa-miR-4789-5p, hsa-miR-519b-3p, hsa-miR-603, hsa-miR-32-5p, hsa-miR-4745-5p, hsa-miR-22-3p, hsa-miR-4421, hsa-miR-4757-5p, hsa-miR-328-5p, hsa-miR-6860, hsa-miR-4659b-3p,
hsa-miR-3972, hsa-miR-455-5p, hsa-miR-3074-3p, hsa-miR-1909-3p, hsa-miR-7154-3p, hsa-miR-6732-5p, hsa-miR-20b-5p, hsa-miR-1-3p, hsa-miR-7856-5p, hsa-miR-6809-3p, hsa-let-7f-5p, hsa-miR-3192-5p, hsa-miR-512-3p, hsa-miR-6739-5p, hsa-miR-23a-3p, hsa-miR-1207-3p, hsa-miR-6872-3p, hsa-miR-193b-5p, hsa-miR-505-3p, hsa-miR-5091, hsa-miR-25-5p, hsa-miR-5699-3p, hsa-miR-5189-5p, hsa-miR-373-5p, hsa-miR-5192,
hsa-miR-373-3p, hsa-miR-4476, hsa-miR-4320, hsa-miR-5586-3p, hsa-miR-6722-3p, hsa-miR-6878-3p, hsa-miR-2114-5p, hsa-miR-503-3p, hsa-miR-466, hsa-miR-4755-3p, hsa-miR-6861-5p, hsa-miR-185-5p, hsa-miR-142-5p, hsa-miR-1273h-3p, hsa-miR-4469, hsa-miR-5689, hsa-miR-4266, hsa-miR-4504, hsa-miR-3655, hsa-miR-101-3p, hsa-miR-4786-5p, hsa-let-7e-5p, hsa-miR-619-5p, hsa-miR-3187-5p, hsa-miR-376a-3p,
hsa-miR-29a-3p, hsa-miR-3202, hsa-miR-4779, hsa-miR-3153, hsa-let-7c-5p, hsa-miR-4277, hsa-miR-142-3p, hsa-miR-7515, hsa-miR-4519, hsa-miR-6830-5p, hsa-miR-6855-5p, hsa-miR-3934-5p, hsa-miR-4753-3p, hsa-miR-3672, hsa-miR-4454, hsa-miR-3622a-3p, hsa-miR-4672, hsa-miR-1262, hsa-miR-2467-3p, hsa-miR-502-3p, hsa-miR-4690-5p, hsa-miR-4778-5p, hsa-miR-145-5p, hsa-miR-1236-3p, hsa-miR-6765-5p,
hsa-miR-6886-3p, hsa-miR-4659a-3p, hsa-miR-183-5p, hsa-miR-4482-5p, hsa-miR-509-3-5p, hsa-miR-520b-3p, hsa-miR-564, hsa-miR-23b-3p, hsa-miR-302c-3p, hsa-miR-548ao-5p, hsa-miR-520e-3p, hsa-miR-125b-5p, hsa-miR-193a-5p, hsa-miR-6836-5p, hsa-miR-665, hsa-miR-873-3p, hsa-miR-1197, hsa-miR-6799-5p, hsa-miR-3616-3p, hsa-miR-5011-5p, hsa-miR-4255, hsa-miR-6873-5p, hsa-miR-3686, hsa-miR-544b, hsa-miR-4695-5p,
hsa-miR-3170, hsa-miR-103a-3p, hsa-miR-4789-3p, hsa-miR-5580-5p, hsa-miR-661, hsa-miR-3679-3p, hsa-miR-6733-5p, hsa-miR-6070, hsa-miR-6832-5p, hsa-miR-204-3p, hsa-let-7g-5p, hsa-miR-6871-5p, hsa-miR-520d-3p, hsa-miR-7151-5p, hsa-miR-139-5p, hsa-miR-3927-3p, hsa-miR-6132, hsa-miR-212-5p, hsa-miR-4632-5p, hsa-miR-155-5p, hsa-miR-4481, hsa-miR-655-5p, hsa-miR-1292-5p, hsa-miR-4306, hsa-let-7i-5p,
hsa-miR-578, hsa-miR-4684-3p, hsa-miR-616-5p, hsa-miR-6755-3p, hsa-miR-891a-3p, hsa-miR-8060, hsa-miR-6879-5p, hsa-miR-136-5p, hsa-miR-190a-3p, hsa-miR-302b-5p, hsa-miR-374b-3p, hsa-miR-551b-5p, hsa-miR-10b-5p, hsa-miR-4648, hsa-miR-26a-5p, hsa-miR-186-3p, hsa-miR-640, hsa-miR-646, hsa-miR-30c-5p, hsa-miR-19b-3p, hsa-miR-6165, hsa-miR-6721-5p, hsa-miR-130b-3p, hsa-miR-4682, hsa-miR-3973,
hsa-miR-2052, hsa-miR-4765, hsa-miR-4489, hsa-miR-6507-3p, hsa-miR-6846-5p, hsa-miR-4286, hsa-miR-372-5p, hsa-miR-194-5p, hsa-miR-766-3p, hsa-miR-21-5p, hsa-miR-6506-5p, hsa-miR-4797-5p, hsa-miR-6744-3p, hsa-miR-4474-3p, hsa-miR-152-3p, hsa-miR-5685, hsa-miR-664b-5p, hsa-miR-98-5p, hsa-miR-4646-5p, hsa-miR-5004-5p, hsa-miR-302d-5p, hsa-miR-182-5p, hsa-miR-7162-3p, hsa-miR-6815-3p, hsa-miR-7155-5p,
hsa-miR-5693, hsa-miR-4274, hsa-miR-3941, hsa-let-7a-5p, hsa-miR-126-3p, hsa-miR-132-3p, hsa-miR-371b-5p, hsa-miR-5001-5p, hsa-miR-519c-3p, hsa-miR-6894-5p, hsa-miR-4715-3p, hsa-miR-18a-3p, hsa-miR-508-3p, hsa-miR-375-3p, hsa-miR-759, hsa-miR-302d-3p, hsa-miR-3925-3p, hsa-miR-6720-3p, hsa-miR-5196-5p, hsa-miR-7151-3p, hsa-miR-5681a, hsa-miR-500a-3p, hsa-miR-422a, hsa-miR-4751, hsa-miR-19b-1-5p,
hsa-miR-126-5p, hsa-miR-6510-5p, hsa-miR-765, hsa-miR-92a-3p, hsa-miR-367-3p, hsa-miR-2117, hsa-miR-195-5p, hsa-miR-548t-5p, hsa-miR-4793-5p, hsa-miR-493-5p, hsa-miR-4495, hsa-miR-6728-3p, hsa-miR-33b-5p, hsa-miR-4694-5p, hsa-miR-218-5p, hsa-miR-20a-5p, hsa-miR-5698, hsa-miR-504-3p, hsa-miR-411-3p, hsa-miR-218-1-3p, hsa-miR-6742-3p, hsa-miR-302a-5p, hsa-miR-582-5p, hsa-miR-4446-3p, hsa-miR-362-5p,
hsa-miR-4731-5p, hsa-miR-203b-3p, hsa-miR-92b-3p, hsa-miR-3149, hsa-miR-7-5p, hsa-miR-4643, hsa-miR-4667-3p, hsa-miR-4524a-3p, hsa-miR-526b-3p, hsa-miR-374a-5p, hsa-miR-6888-5p, hsa-miR-593-3p, hsa-miR-544a, hsa-miR-199a-5p, hsa-miR-1912-3p, hsa-miR-4492, hsa-miR-4500, hsa-miR-4443, hsa-miR-34a-5p, hsa-miR-431-5p, hsa-miR-762, hsa-miR-106a-5p, hsa-miR-3130-5p, hsa-miR-29b-3p, hsa-miR-1470,
hsa-miR-331-3p, hsa-miR-33a-5p, hsa-miR-6895-3p, hsa-miR-4701-3p, hsa-miR-3658, hsa-miR-30e-5p, hsa-miR-7705, hsa-miR-362-3p, hsa-miR-3678-3p, hsa-miR-519d-3p, hsa-miR-501-3p, hsa-miR-520h, hsa-miR-4775, hsa-miR-302e, hsa-miR-1247-3p, hsa-miR-25-3p, hsa-miR-4314, hsa-miR-19b-2-5p, hsa-miR-4747-5p, hsa-miR-17-5p, hsa-miR-6885-5p, hsa-miR-8062, hsa-miR-518a-5p, hsa-miR-4498, hsa-miR-122-5p,
hsa-miR-216b-5p, hsa-miR-378a-5p, hsa-miR-6821-3p, hsa-miR-191-5p, hsa-miR-4436b-3p, hsa-miR-6831-5p, hsa-miR-6813-3p, hsa-miR-5087, hsa-miR-7847-3p, hsa-miR-761, hsa-miR-6876-5p, hsa-miR-30d-5p, hsa-miR-4261, hsa-miR-4768-3p, hsa-miR-9-5p, hsa-miR-93-5p, hsa-miR-6790-3p, hsa-miR-520f-3p, hsa-miR-1224-3p, hsa-miR-6852-5p, hsa-miR-939-3p, hsa-miR-924, hsa-miR-374b-5p, hsa-miR-497-5p, hsa-miR-4424,
hsa-miR-4418, hsa-miR-3652, hsa-miR-4496, hsa-miR-548c-3p, hsa-miR-125a-3p, hsa-miR-7843-5p, hsa-miR-432-5p, hsa-miR-877-3p, hsa-miR-1202, hsa-miR-6778-3p, hsa-miR-6750-5p, hsa-miR-6776-5p, hsa-miR-128-3p, hsa-miR-4668-3p, hsa-miR-520c-3p, hsa-miR-527, hsa-miR-520a-3p, hsa-miR-4317, hsa-miR-483-3p, hsa-miR-612, hsa-miR-8064, hsa-miR-15a-5p, hsa-miR-221-3p, hsa-miR-27b-3p, hsa-miR-30a-5p,
hsa-miR-6780b-3p, hsa-miR-4690-3p, hsa-miR-519a-3p, hsa-miR-4473, hsa-miR-542-3p, hsa-miR-208a-5p, hsa-miR-552-3p, hsa-miR-19a-5p, hsa-miR-5589-5p, hsa-miR-4435, hsa-miR-379-3p, hsa-miR-92a-1-5p, hsa-miR-490-5p, hsa-miR-663b, hsa-miR-335-3p, hsa-miR-3124-3p, hsa-miR-938, hsa-miR-30b-5p, hsa-miR-6848-5p, hsa-miR-6818-3p, hsa-miR-651-3p, hsa-miR-4738-5p, hsa-miR-487a-3p, hsa-miR-148b-3p, hsa-miR-143-3p,
hsa-miR-4793-3p, hsa-miR-6851-5p, hsa-miR-199a-3p, hsa-miR-335-5p, hsa-miR-6768-5p, hsa-miR-3911, hsa-miR-302b-3p, hsa-miR-208b-5p, hsa-miR-5580-3p, hsa-miR-764, hsa-miR-143-5p, hsa-miR-3135b, hsa-miR-424-5p, hsa-miR-107, hsa-miR-346, hsa-miR-1323, hsa-miR-3137, hsa-miR-3613-3p, hsa-miR-766-5p, hsa-miR-363-3p, hsa-miR-214-5p, hsa-miR-4524b-5p, hsa-miR-8485, hsa-miR-106b-5p, hsa-miR-3924,
hsa-miR-4524a-5p, hsa-miR-548az-5p, hsa-miR-572, hsa-miR-448, hsa-miR-16-5p, hsa-miR-26b-5p, hsa-miR-6838-5p, hsa-miR-548o-3p, hsa-miR-15b-5p, hsa-miR-6807-5p, hsa-miR-4458, hsa-miR-19a-3p, hsa-miR-302a-3p, hsa-miR-4477a, hsa-miR-5584-5p, hsa-miR-29b-1-5p, hsa-miR-6515-5p, hsa-miR-4735-5p, hsa-miR-3665, hsa-miR-6875-3p, hsa-miR-2113, hsa-miR-1285-3p, hsa-miR-371a-5p, hsa-miR-130b-5p, hsa-miR-503-5p,
hsa-miR-380-3p, hsa-miR-548ax, hsa-miR-7108-5p, hsa-miR-27a-3p, hsa-miR-92b-5p, hsa-miR-203a-3p, hsa-miR-3689d, hsa-let-7b-5p, hsa-miR-6783-3p, hsa-miR-520g-3p, hsa-miR-6787-3p, hsa-miR-4433a-3p, hsa-miR-8077, hsa-miR-6847-5p, hsa-miR-4724-5p, hsa-miR-6864-3p, hsa-miR-150-5p, hsa-miR-4778-3p, hsa-let-7d-5p, hsa-miR-1343-3p, hsa-miR-329-3p, hsa-miR-6083, hsa-miR-6765-3p
